HARBI1 (Homo sapiens): relations recorded in MSigDB transcription factor motif sets

HARBI1 has its expression controlled by HSF1; JUN; PAX4.